GO term: mechanosensitive potassium channel activity
Species: Homo sapiens
Database: Gene Ontology annotations
Description: Enables the transmembrane transfer of a potassium ion by a channel that opens in response to a mechanical stress.
Identifier: GO:0098782
Synonyms: mechanically-gated potassium channel activity
Parent terms: is a potassium channel activity; is a mechanosensitive monoatomic cation channel activity
Aspect: molecular function
Evidence codes: IDA direct assay; IEA electronic annotation

Genes annotated directly (3):
- KCNK10 (potassium two pore domain channel subfamily K member 10): enables, IDA PMID:38605031; IEA
- KCNK2 (potassium two pore domain channel subfamily K member 2): enables, IDA PMID:38605031; IEA
- KCNK4 (potassium two pore domain channel subfamily K member 4): enables, IDA PMID:22282805; IDA PMID:38605031; IEA

Shown not to apply (1):
- TMEM87A (transmembrane protein 87A): enables, IDA PMID:36373655
